positive regulation of B cell activation
Canis lupus familiaris, Gene Ontology annotations

Any process that activates or increases the frequency, rate or extent of B cell activation.

Identifier: GO:0050871
Synonyms: positive regulation of B lymphocyte activation; positive regulation of B-cell activation; positive regulation of B-lymphocyte activation; up regulation of B cell activation; up-regulation of B cell activation; upregulation of B cell activation
Parent terms: is a regulation of B cell activation; is a positive regulation of lymphocyte activation
Regulates: positively regulates B cell activation
Child terms with annotated genes: positive regulation of B cell proliferation (19); B cell costimulation (1); positive regulation of B cell differentiation (10); positive regulation of isotype switching (13)
Aspect: biological process
Evidence codes: IEA electronic annotation; ISS sequence or structural similarity

Genes annotated directly (1):
- TLR9 (toll like receptor 9): involved in, IEA; ISS

Genes annotated directly: involved in, IEA (4):
- AKIRIN2 (akirin 2)
- IL6 (interleukin 6)
- NOD2 (nucleotide binding oligomerization domain containing 2)
- TNIP2 (TNFAIP3 interacting protein 2)

Further genes annotated to more specific terms (38):
A0A8I3PIW2 ATP11C BCL2 BMI1 BST1 CD27 CD38 CLCF1 DDRGK1 EPHB2 GPR183 HMCES IL4 INPP5D IRS2 KMT5C MAD2L2 MIF MLH1 MMP14 MSH2 NFATC2 PAXIP1 PCID2 PPP2R3C
PTPRC RIF1 SASH3 SHLD1 SPI1 SYK TFRC TGFB1 TNFRSF13C TNFSF13 TNFSF13B TP53BP1 XBP1
